Organism: Mus musculus
Source: Rat Genome Database disease ontology annotations
Evidence codes: IAGP association of genotype and phenotype; ISO sequence orthology

Genes annotated directly (2):
- Lmna (lamin A): ISO from CTD PMID:15996213
- Kl (klotho): IAGP PMID:15037532

Disease: Sinoatrial Block
Disturbance in the atrial activation that is caused by transient failure of impulse conduction from the SINOATRIAL NODE to the HEART ATRIA. It is characterized by a delayed in heartbeat and pauses between P waves in an ELECTROCARDIOGRAM.
Identifier: DOID:9003846
Synonyms: Sinoatrial Blocks; Sinoatrial Exit Block; Sinoatrial Exit Blocks
Parent terms: is a Heart Block
